Organism: Homo sapiens
Source: Probes & Drugs

Targets (27):
- CYP2C9 (cytochrome P450 family 2 subfamily C member 9): biochemical pActivity 5.0
- CYP2C19 (cytochrome P450 family 2 subfamily C member 19): biochemical pActivity 5.6
- GRIN1 (glutamate ionotropic receptor NMDA type subunit 1): biochemical pActivity 5.46
- GRIK2 (glutamate ionotropic receptor kainate type subunit 2): biochemical pActivity 4.33
- GRIK5 (glutamate ionotropic receptor kainate type subunit 5): biochemical pActivity 4.33
- FFP: biochemical pActivity 4.1
- GRIK4 (glutamate ionotropic receptor kainate type subunit 4): biochemical pActivity 4.33
- GRIN2D (glutamate ionotropic receptor NMDA type subunit 2D): biochemical pActivity 5.46
- CYP2D6 (cytochrome P450 family 2 subfamily D member 6 (gene/pseudogene)): biochemical pActivity 4.8
- GRIN3B (glutamate ionotropic receptor NMDA type subunit 3B): biochemical pActivity 5.46
- KMT2A (lysine methyltransferase 2A): biochemical pActivity 4.4
- GRIN2B (glutamate ionotropic receptor NMDA type subunit 2B): biochemical pActivity 5.46
- GRIN2C (glutamate ionotropic receptor NMDA type subunit 2C): biochemical pActivity 5.46
- GRIA2 (glutamate ionotropic receptor AMPA type subunit 2): biochemical pActivity 7.4
- MAPT (microtubule associated protein tau): biochemical pActivity 5.5
- GRIA3 (glutamate ionotropic receptor AMPA type subunit 3): biochemical pActivity 7.4
- GRIN3A (glutamate ionotropic receptor NMDA type subunit 3A): biochemical pActivity 5.46
- CHRM1 (cholinergic receptor muscarinic 1): biochemical pActivity 4.55
- CYP1A2 (cytochrome P450 family 1 subfamily A member 2): biochemical pActivity 4.45
- MEN1 (menin 1): biochemical pActivity 4.4
- GRIN2A (glutamate ionotropic receptor NMDA type subunit 2A): biochemical pActivity 5.46
- TSHR (thyroid stimulating hormone receptor): biochemical pActivity 8.0
- GRIA1 (glutamate ionotropic receptor AMPA type subunit 1): biochemical pActivity 7.4
- ALDH1A1 (aldehyde dehydrogenase 1 family member A1): biochemical pActivity 4.35
- GRIK1 (glutamate ionotropic receptor kainate type subunit 1): biochemical pActivity 4.33
- GRIA4 (glutamate ionotropic receptor AMPA type subunit 4): biochemical pActivity 7.4
- GRIK3 (glutamate ionotropic receptor kainate type subunit 3): biochemical pActivity 4.33

Compound: (S)-AMPA
